Organism: Homo sapiens
Source: Human Phenotype Ontology gene annotations

Genes with this phenotype in their diseases (2):
- MNX1 (motor neuron and pancreas homeobox 1): Currarino syndrome (ORPHA:1552, occasional)
- TMEM94 (transmembrane protein 94): intellectual developmental disorder with cardiac defects and dysmorphic facies (OMIM:618316, 1/10)

Phenotype: Mesenteric cyst
A closed fluid filled sac originating from the mesentary.
Identifier: HP:0030451
Parent terms: is a Abnormal mesentery morphology
